Experiment (factor, cell type, genome): CEBPB HCT116 HG19
Species: Homo sapiens
Database: ChEA3, ENCODE ChIP-seq library
Content: genes bound by the factor in one ENCODE ChIP-seq experiment

Putative targets (277):
IQCB1, LZTFL1, EBPL, UGP2, MIR591, GMEB2, GZF1, ASB15, PNN, PPBPP2, CARS2, PTP4A2, GPAT3, EIF2S3, BLVRB, NDUFS4, SLC7A11, CDT1, EID1, ADGRF1, H2AC21, EAF2, ADIPOR1, CAST, SLC26A4,
PTPRG, FAM151B, HNRNPF, NFE2L2, KRTAP2-4, DDX60L, OR10S1, UBE2F, DDIT4, DTX4, BEST1, NRDC, MTHFD1L, ZNF280A, CXCL8, HMGCS1, NEK6, STEAP4, NFX1, MIR4505, PXK, GMCL1, KLF10, YBX3, CAMK2G,
OSMR, NAALADL2, KNL1, MIR4646, MELTF, DRAM1, SMAD6, ABT1, GPR153, SERPINB8, ZNF697, IL20RB, CHRNA9, EEF1AKMT1, GLIPR1, CFAP74, CCNG2, DIRAS3, PNP, TSPAN5, LONRF1, HNRNPU, H1-4, ZSWIM7, ZBTB25,
HIPK3, NFIL3, MAOB, MYO16, SNORA21, SESN2, SHC3, MIR3926-1, IL31RA, CASP4, IRF2, MIR554, TNFRSF1A, GPX8, TTC19, TOR1AIP2, TNC, ZNF641, KCNK1, TNNC1, SGPP1, H2BC11, MARF1, CXADR, RNU4ATAC,
ORC1, SIRPB2, SAT1, SLC9B1, SACK1A, IWS1, BRD4, RPA3, ABCF2, CTSD, H2BC5, SERPINA3, MIR3649, SCARNA27, MIR4796, MRPS30, ROCK1P1, PALMD, CSTA, FMO4, H2AC12, MPG, SLPI, GTPBP2, SYNCRIP,
SLC2A4RG, ETF1, MIRLET7A2, TM4SF4, FBXO32, TLR6, CLGN, NISCH, SERPINB9P1, CUL2, OR7G3, ADGRG1, H4C3, CHAC1, COTL1, TRPM6, CNTN1, RPL24, RP1L1, TRIB3, UBE2F-SCLY, MIR3143, PHLPP1, MIR484, ABLIM2,
CALHM5, ISG20, MIR21, RAD23B, ABCA12, ANKRD1, HSPB1, RBM45, H2AC6, ASB5, YAP1, HTR7, GFPT1, GTF3C3, MCC, TOMM5, H2AC11, BMAL2, H2AC20, ARNT, SLFN5, ARMC12, CXCL2, NARS1, ARID5B,
SLC22A15, NUAK2, CECR2, PLA2G4B, OLMALINC, ZNF221, HSPA5, ANXA1, HAS2, UBB, ALPK1, NCOA7, PPARD, SRI, ANKRD22, ZNF750, SYNPO2, RIN2, H1-2, MIR3926-2, ABCG1, DNASE1L3, ERI1, SCLT1, E2F2,
HAS2-AS1, RPL26, MCM3, GADD45A, H2BC21, ST6GALNAC1, MOB2, MIR3193, DBI, ATF6, SGPP2, ITGA2, H2AZ1, IL4R, ACTB, H2BC12, ETV6, MAD2L1BP, SRPX2, TRIM25, RCC2, BUD31, FNTA, PLA2G2E, HSD17B11,
CA3, SPC24, TIGD2, TMEM9, DDRGK1, TBL1X, CDCP2, H4C4, NFKBIA, BCL9, BCL2L15, WDR74, PA2G4P4, FST, CLDN16, NUDT13, SLC9A1, PRPF38A, LTBR, MIR4295, UBC, CUEDC1, CDC42SE2, SLC11A2, ENC1,
PRRG4, CDKL4, PTP4A1, NDE1, RPS24, SEPHS2, GABARAPL2, POLQ, PTPN12, RIN3, H2AC19, NIM1K, H2BC4, P2RY8, MMP19, MIR676, GPX4, ADAM28, NUP35, TCN1, RPL23, LCN2, CITED2, ID1, PDAP1,
ADAM9, ZFAND3
